Organism: Sus scrofa
Source: Gene Ontology annotations
Aspect: molecular function
Evidence codes: IBA biological aspect of ancestor; IEA electronic annotation; ISS sequence or structural similarity

Genes annotated directly (4):
- CANT1 (calcium activated nucleotidase 1): enables, IBA; IEA
- ENTPD1 (ectonucleoside triphosphate diphosphohydrolase 1): enables, IBA; ISS; IEA
- ENTPD4 (ectonucleoside triphosphate diphosphohydrolase 4): enables, IBA; IEA
- GBP1 (guanylate binding protein 1): enables, IEA

Genes annotated directly: enables, IBA (5):
ENTPD3, ENTPD8, ENTPD6, ENTPD7, ENTPD2

GO term: GDP phosphatase activity
Catalysis of the reaction: GDP + H2O = GMP + phosphate.
Identifier: GO:0004382
Synonyms: guanosine diphosphatase activity; guanosine-diphosphatase activity
Parent terms: is a nucleoside diphosphate phosphatase activity
